Organism: Homo sapiens
Source: Harmonizome dataset GeneRIF Biological Term Annotations
Set type: biological term
Association: gene-biological term associations from literature-supported statements describing functions of genes
Measurement: association by literature curation

Genes (9):
CYSLTR1 CYSLTR2 F2R GGT1 ITGA4 ITGA5 ITGB1 KITLG PTGS2

Gene list: ltd4
